# PD129449

Organism: Homo sapiens
Source: Probes & Drugs

Targets (4):
- JAK1 (Janus kinase 1): biochemical pActivity 7.55
- JAK2 (Janus kinase 2): biochemical pActivity 8.37
- JAK3 (Janus kinase 3): biochemical pActivity 6.78
- TYK2 (tyrosine kinase 2): biochemical pActivity 7.03
